Organism: Mus musculus
Source: Gene Ontology annotations
Aspect: cellular component
Evidence codes: IBA biological aspect of ancestor; IEA electronic annotation; ISO sequence orthology

Genes annotated directly (3):
- Srebf1 (sterol regulatory element binding transcription factor 1): part of, IEA; ISO
- Srebf2 (sterol regulatory element binding factor 2): part of, IEA; ISO
- Scap (SREBF chaperone): part of, IBA; IEA; ISO

GO term: SREBP-SCAP complex
A protein complex formed by the association of sterol regulatory element binding protein (SREBP) and SREBP-cleavage-activating protein (SCAP) in the ER membrane; in the absence of sterols, the SREBP-SCAP complex is packaged into COPII vesicles and travels to the Golgi apparatus to be processed.
Identifier: GO:0032936
Synonyms: Sre1-Scp1 complex
Parent terms: is a membrane protein complex
